Kinase: AURKA (aurora kinase A)
Organism: Homo sapiens
Source: KEA3, PhosphoSitePlus 2021 library
Content: substrates from PhosphoSitePlus

Substrates (70):
- ALDH1A1 (aldehyde dehydrogenase 1 family member A1)
- AR (androgen receptor)
- ARHGEF2 (Rho/Rac guanine nucleotide exchange factor 2)
- ARPC1B (actin related protein 2/3 complex subunit 1B)
- AURKA (aurora kinase A)
- AURKAIP1 (aurora kinase A interacting protein 1)
- BCL2L11 (BCL2 like 11)
- BRCA1 (BRCA1 DNA repair associated)
- CDC25B (cell division cycle 25B)
- CENPA (centromere protein A)
- CETN2 (centrin 2)
- CPAP (centrosome assembly and centriole elongation protein)
- CRMP1 (collapsin response mediator protein 1)
- DCTN1 (dynactin subunit 1)
- DLGAP5 (DLG associated protein 5)
- ESR1 (estrogen receptor 1)
- FADD (Fas associated via death domain)
- FAF1 (Fas associated factor 1)
- FANCA (FA complementation group A)
- GMNN (geminin DNA replication inhibitor)
- GSK3B (glycogen synthase kinase 3 beta)
- H3C1 (H3 clustered histone 1)
- HAUS8 (HAUS augmin like complex subunit 8)
- HNRNPK (heterogeneous nuclear ribonucleoprotein K)
- KCTD12 (potassium channel tetramerization domain containing 12)
- KIF4A (kinesin family member 4A)
- LATS2 (large tumor suppressor kinase 2)
- LDHB (lactate dehydrogenase B)
- LIMK1 (LIM domain kinase 1)
- LIMK2 (LIM domain kinase 2)
- MAP9 (microtubule associated protein 9)
- MAPRE3 (microtubule associated protein RP/EB family member 3)
- MBD3 (methyl-CpG binding domain protein 3)
- MCM2 (minichromosome maintenance complex component 2)
- MCRS1 (microspherule protein 1)
- MYBBP1A (MYB binding protein 1a)
- NDC80 (NDC80 kinetochore complex component)
- NEDD1 (NEDD1 gamma-tubulin ring complex targeting factor)
- NEDD9 (neural precursor cell expressed, developmentally down-regulated 9)
- NPM1 (nucleophosmin 1)
- NUMA1 (nuclear mitotic apparatus protein 1)
- NUSAP1 (nucleolar and spindle associated protein 1)
- PARD3 (par-3 family cell polarity regulator)
- PHLDA1 (pleckstrin homology like domain family A member 1)
- PIN1 (peptidylprolyl cis/trans isomerase, NIMA-interacting 1)
- PKD2 (polycystin 2, transient receptor potential cation channel)
- PLK1 (polo like kinase 1)
- POU6F1 (POU class 6 homeobox 1)
- PSEN2 (presenilin 2)
- RALA (RAS like proto-oncogene A)
- RASSF1 (Ras association domain family member 1)
- RBBP8 (RB binding protein 8, endonuclease)
- RUNX3 (RUNX family transcription factor 3)
- SDCBP (syndecan binding protein)
- SECISBP2L (SECIS binding protein 2 like)
- SIRT1 (sirtuin 1)
- SKI (SKI proto-oncogene)
- SOX8 (SRY-box transcription factor 8)
- SPAG5 (sperm associated antigen 5)
- SPIN1 (spindlin 1)
- TACC3 (transforming acidic coiled-coil containing protein 3)
- TIFA (TRAF interacting protein with forkhead associated domain)
- TP53 (tumor protein p53)
- TP73 (tumor protein p73)
- TPX2 (TPX2 microtubule nucleation factor)
- VHL (von Hippel-Lindau tumor suppressor)
- WDR62 (WD repeat domain 62)
- WWC1 (WW and C2 domain containing 1)
- YAP1 (Yes1 associated transcriptional regulator)
- YY1 (YY1 transcription factor)
